# amyloid-beta clearance (GO:0097242)

Organism: Homo sapiens
Source: miEAA, GO Annotations indirect mature

microRNAs (519):
hsa-let-7a-2-3p, hsa-let-7a-3p, hsa-let-7a-5p, hsa-let-7b-3p, hsa-let-7b-5p, hsa-let-7c-5p, hsa-let-7d-5p, hsa-let-7e-5p, hsa-let-7f-1-3p, hsa-let-7f-2-3p, hsa-let-7f-5p, hsa-let-7g-3p, hsa-let-7g-5p, hsa-let-7i-5p, hsa-miR-1-3p, hsa-miR-1-5p, hsa-miR-100-5p, hsa-miR-106a-5p, hsa-miR-106b-5p, hsa-miR-10b-3p, hsa-miR-1185-1-3p, hsa-miR-1185-2-3p, hsa-miR-122-5p, hsa-miR-1226-3p, hsa-miR-1227-3p,
hsa-miR-1228-3p, hsa-miR-1229-5p, hsa-miR-1236-3p, hsa-miR-124-3p, hsa-miR-1247-3p, hsa-miR-1249-3p, hsa-miR-1253, hsa-miR-125b-1-3p, hsa-miR-125b-2-3p, hsa-miR-125b-5p, hsa-miR-127-5p, hsa-miR-1271-5p, hsa-miR-1273h-5p, hsa-miR-1275, hsa-miR-1277-5p, hsa-miR-128-3p, hsa-miR-1283, hsa-miR-1284, hsa-miR-1294, hsa-miR-1297, hsa-miR-1304-3p, hsa-miR-1306-5p, hsa-miR-1307-3p, hsa-miR-130a-3p, hsa-miR-130b-3p,
hsa-miR-132-3p, hsa-miR-133a-3p, hsa-miR-133b, hsa-miR-138-5p, hsa-miR-139-5p, hsa-miR-140-5p, hsa-miR-141-3p, hsa-miR-143-3p, hsa-miR-145-5p, hsa-miR-1468-3p, hsa-miR-146a-5p, hsa-miR-148a-3p, hsa-miR-148b-3p, hsa-miR-149-3p, hsa-miR-149-5p, hsa-miR-150-3p, hsa-miR-152-3p, hsa-miR-15b-3p, hsa-miR-15b-5p, hsa-miR-16-5p, hsa-miR-17-5p, hsa-miR-181a-5p, hsa-miR-181b-5p, hsa-miR-181c-5p, hsa-miR-181d-5p,
hsa-miR-182-5p, hsa-miR-1827, hsa-miR-183-5p, hsa-miR-185-5p, hsa-miR-187-5p, hsa-miR-1908-5p, hsa-miR-190a-3p, hsa-miR-1910-3p, hsa-miR-192-5p, hsa-miR-194-5p, hsa-miR-195-5p, hsa-miR-196a-5p, hsa-miR-197-5p, hsa-miR-1972, hsa-miR-199a-5p, hsa-miR-19a-3p, hsa-miR-19b-3p, hsa-miR-202-3p, hsa-miR-203a-3p, hsa-miR-203b-3p, hsa-miR-205-3p, hsa-miR-205-5p, hsa-miR-206, hsa-miR-20a-5p, hsa-miR-20b-5p,
hsa-miR-21-5p, hsa-miR-212-3p, hsa-miR-214-5p, hsa-miR-215-5p, hsa-miR-216a-3p, hsa-miR-216a-5p, hsa-miR-216b-5p, hsa-miR-217-5p, hsa-miR-218-5p, hsa-miR-219b-3p, hsa-miR-223-3p, hsa-miR-223-5p, hsa-miR-224-3p, hsa-miR-224-5p, hsa-miR-2276-3p, hsa-miR-2277-3p, hsa-miR-2392, hsa-miR-2467-3p, hsa-miR-25-5p, hsa-miR-2682-3p, hsa-miR-2682-5p, hsa-miR-26a-5p, hsa-miR-26b-3p, hsa-miR-26b-5p, hsa-miR-27a-3p,
hsa-miR-27b-3p, hsa-miR-299-5p, hsa-miR-300, hsa-miR-301a-3p, hsa-miR-301b-3p, hsa-miR-302a-3p, hsa-miR-302b-3p, hsa-miR-302c-3p, hsa-miR-302d-3p, hsa-miR-302e, hsa-miR-302f, hsa-miR-3065-5p, hsa-miR-30a-5p, hsa-miR-30b-3p, hsa-miR-30b-5p, hsa-miR-30c-1-3p, hsa-miR-30c-2-3p, hsa-miR-30c-5p, hsa-miR-30d-5p, hsa-miR-30e-5p, hsa-miR-3116, hsa-miR-3121-3p, hsa-miR-3124-3p, hsa-miR-3125, hsa-miR-3132,
hsa-miR-3133, hsa-miR-3135b, hsa-miR-3148, hsa-miR-3155a, hsa-miR-3155b, hsa-miR-3163, hsa-miR-3175, hsa-miR-3176, hsa-miR-3180-5p, hsa-miR-3191-5p, hsa-miR-3192-5p, hsa-miR-3199, hsa-miR-3200-5p, hsa-miR-320a-3p, hsa-miR-320e, hsa-miR-323b-5p, hsa-miR-329-3p, hsa-miR-335-5p, hsa-miR-338-5p, hsa-miR-33a-3p, hsa-miR-340-5p, hsa-miR-342-3p, hsa-miR-34a-3p, hsa-miR-34a-5p, hsa-miR-34b-5p,
hsa-miR-3529-3p, hsa-miR-3605-5p, hsa-miR-3609, hsa-miR-3613-3p, hsa-miR-3617-3p, hsa-miR-3617-5p, hsa-miR-362-3p, hsa-miR-363-5p, hsa-miR-3646, hsa-miR-365a-5p, hsa-miR-365b-5p, hsa-miR-3662, hsa-miR-3663-5p, hsa-miR-3666, hsa-miR-3681-3p, hsa-miR-3689a-3p, hsa-miR-3689b-3p, hsa-miR-3689c, hsa-miR-3689d, hsa-miR-372-3p, hsa-miR-373-3p, hsa-miR-375-3p, hsa-miR-376a-3p, hsa-miR-376c-3p, hsa-miR-377-3p,
hsa-miR-377-5p, hsa-miR-378a-3p, hsa-miR-378a-5p, hsa-miR-381-3p, hsa-miR-383-5p, hsa-miR-3913-3p, hsa-miR-3916, hsa-miR-3919, hsa-miR-3922-3p, hsa-miR-3927-3p, hsa-miR-3928-5p, hsa-miR-3929, hsa-miR-3935, hsa-miR-3941, hsa-miR-3942-3p, hsa-miR-410-3p, hsa-miR-410-5p, hsa-miR-4251, hsa-miR-4252, hsa-miR-4260, hsa-miR-4262, hsa-miR-4284, hsa-miR-4286, hsa-miR-4295, hsa-miR-4299,
hsa-miR-4301, hsa-miR-4310, hsa-miR-4423-3p, hsa-miR-4428, hsa-miR-4432, hsa-miR-4433a-5p, hsa-miR-4433b-5p, hsa-miR-4438, hsa-miR-4442, hsa-miR-4456, hsa-miR-4458, hsa-miR-4465, hsa-miR-4478, hsa-miR-448, hsa-miR-4486, hsa-miR-449b-3p, hsa-miR-449c-5p, hsa-miR-4500, hsa-miR-4508, hsa-miR-450a-2-3p, hsa-miR-450b-5p, hsa-miR-4511, hsa-miR-4522, hsa-miR-4525, hsa-miR-4535,
hsa-miR-4537, hsa-miR-4539, hsa-miR-454-3p, hsa-miR-455-3p, hsa-miR-4635, hsa-miR-4638-5p, hsa-miR-4639-3p, hsa-miR-4641, hsa-miR-4643, hsa-miR-4649-3p, hsa-miR-4649-5p, hsa-miR-4655-5p, hsa-miR-466, hsa-miR-4665-5p, hsa-miR-4666a-3p, hsa-miR-4668-3p, hsa-miR-4668-5p, hsa-miR-4670-3p, hsa-miR-4680-5p, hsa-miR-4681, hsa-miR-4691-3p, hsa-miR-4695-3p, hsa-miR-4701-5p, hsa-miR-4708-3p, hsa-miR-4709-5p,
hsa-miR-4710, hsa-miR-4717-5p, hsa-miR-4722-5p, hsa-miR-4723-5p, hsa-miR-4727-5p, hsa-miR-4728-5p, hsa-miR-4755-3p, hsa-miR-4757-5p, hsa-miR-4768-3p, hsa-miR-4772-3p, hsa-miR-4786-5p, hsa-miR-4787-5p, hsa-miR-4789-3p, hsa-miR-4789-5p, hsa-miR-4793-3p, hsa-miR-4795-5p, hsa-miR-4800-5p, hsa-miR-4803, hsa-miR-484, hsa-miR-485-5p, hsa-miR-486-5p, hsa-miR-488-5p, hsa-miR-492, hsa-miR-494-3p, hsa-miR-494-5p,
hsa-miR-495-3p, hsa-miR-497-5p, hsa-miR-5001-3p, hsa-miR-5003-5p, hsa-miR-5010-5p, hsa-miR-5011-5p, hsa-miR-502-5p, hsa-miR-503-5p, hsa-miR-504-3p, hsa-miR-506-5p, hsa-miR-5090, hsa-miR-5094, hsa-miR-511-3p, hsa-miR-513c-5p, hsa-miR-514b-5p, hsa-miR-5186, hsa-miR-518a-5p, hsa-miR-518c-5p, hsa-miR-519a-3p, hsa-miR-519b-3p, hsa-miR-519c-3p, hsa-miR-519d-3p, hsa-miR-520a-3p, hsa-miR-520a-5p, hsa-miR-520b-3p,
hsa-miR-520c-3p, hsa-miR-520d-3p, hsa-miR-520d-5p, hsa-miR-520e-3p, hsa-miR-520g-3p, hsa-miR-520h, hsa-miR-522-3p, hsa-miR-524-5p, hsa-miR-525-5p, hsa-miR-526b-3p, hsa-miR-527, hsa-miR-539-5p, hsa-miR-544a, hsa-miR-545-3p, hsa-miR-548ac, hsa-miR-548ah-5p, hsa-miR-548aj-5p, hsa-miR-548as-3p, hsa-miR-548at-5p, hsa-miR-548aw, hsa-miR-548az-5p, hsa-miR-548b-3p, hsa-miR-548bb-3p, hsa-miR-548c-3p, hsa-miR-548d-3p,
hsa-miR-548f-5p, hsa-miR-548g-5p, hsa-miR-548h-3p, hsa-miR-548n, hsa-miR-548q, hsa-miR-548t-5p, hsa-miR-548u, hsa-miR-548x-5p, hsa-miR-548z, hsa-miR-550b-2-5p, hsa-miR-551b-5p, hsa-miR-552-3p, hsa-miR-5572, hsa-miR-5586-3p, hsa-miR-562, hsa-miR-5681a, hsa-miR-5688, hsa-miR-5690, hsa-miR-5697, hsa-miR-5698, hsa-miR-570-3p, hsa-miR-572, hsa-miR-577, hsa-miR-583, hsa-miR-588,
hsa-miR-589-3p, hsa-miR-592, hsa-miR-593-3p, hsa-miR-597-5p, hsa-miR-603, hsa-miR-605-5p, hsa-miR-6083, hsa-miR-6084, hsa-miR-6086, hsa-miR-6124, hsa-miR-6131, hsa-miR-6134, hsa-miR-625-5p, hsa-miR-629-3p, hsa-miR-630, hsa-miR-635, hsa-miR-641, hsa-miR-6499-3p, hsa-miR-6504-3p, hsa-miR-6511a-5p, hsa-miR-6511b-5p, hsa-miR-6512-3p, hsa-miR-6516-5p, hsa-miR-658, hsa-miR-659-3p,
hsa-miR-659-5p, hsa-miR-661, hsa-miR-663a, hsa-miR-665, hsa-miR-6716-5p, hsa-miR-6720-5p, hsa-miR-6722-5p, hsa-miR-6727-5p, hsa-miR-6728-3p, hsa-miR-6729-5p, hsa-miR-6731-5p, hsa-miR-6736-3p, hsa-miR-6738-3p, hsa-miR-6740-5p, hsa-miR-6741-3p, hsa-miR-6741-5p, hsa-miR-6742-3p, hsa-miR-6744-3p, hsa-miR-6745, hsa-miR-6746-5p, hsa-miR-675-3p, hsa-miR-6751-5p, hsa-miR-6762-3p, hsa-miR-6764-3p, hsa-miR-6765-3p,
hsa-miR-6770-5p, hsa-miR-6771-5p, hsa-miR-6774-5p, hsa-miR-6775-5p, hsa-miR-6776-5p, hsa-miR-6779-5p, hsa-miR-6780a-5p, hsa-miR-6781-3p, hsa-miR-6782-5p, hsa-miR-6785-5p, hsa-miR-6787-3p, hsa-miR-6787-5p, hsa-miR-6788-5p, hsa-miR-6794-3p, hsa-miR-6799-5p, hsa-miR-6803-5p, hsa-miR-6804-5p, hsa-miR-6806-3p, hsa-miR-6807-5p, hsa-miR-6808-5p, hsa-miR-6811-5p, hsa-miR-6817-3p, hsa-miR-6818-3p, hsa-miR-6819-3p, hsa-miR-6824-3p,
hsa-miR-6831-5p, hsa-miR-6840-3p, hsa-miR-6845-3p, hsa-miR-6849-3p, hsa-miR-6851-5p, hsa-miR-6859-5p, hsa-miR-6861-3p, hsa-miR-6867-5p, hsa-miR-6870-5p, hsa-miR-6872-3p, hsa-miR-6873-3p, hsa-miR-6877-3p, hsa-miR-6878-3p, hsa-miR-6880-5p, hsa-miR-6883-5p, hsa-miR-6884-3p, hsa-miR-6884-5p, hsa-miR-6889-3p, hsa-miR-6890-3p, hsa-miR-6893-5p, hsa-miR-6894-5p, hsa-miR-6895-3p, hsa-miR-7-1-3p, hsa-miR-7-2-3p, hsa-miR-7-5p,
hsa-miR-7106-5p, hsa-miR-7108-3p, hsa-miR-7109-5p, hsa-miR-7110-3p, hsa-miR-7111-5p, hsa-miR-7151-3p, hsa-miR-7151-5p, hsa-miR-7157-5p, hsa-miR-7158-3p, hsa-miR-7160-5p, hsa-miR-7161-3p, hsa-miR-7161-5p, hsa-miR-744-5p, hsa-miR-766-3p, hsa-miR-7703, hsa-miR-7704, hsa-miR-7843-3p, hsa-miR-7847-3p, hsa-miR-7851-3p, hsa-miR-7855-5p, hsa-miR-7978, hsa-miR-802, hsa-miR-8052, hsa-miR-8053, hsa-miR-8060,
hsa-miR-8071, hsa-miR-8085, hsa-miR-8485, hsa-miR-877-3p, hsa-miR-885-3p, hsa-miR-885-5p, hsa-miR-887-5p, hsa-miR-890, hsa-miR-9-5p, hsa-miR-92a-3p, hsa-miR-92b-3p, hsa-miR-93-5p, hsa-miR-939-3p, hsa-miR-940, hsa-miR-96-5p, hsa-miR-98-3p, hsa-miR-98-5p, hsa-miR-99a-5p, hsa-miR-99b-5p
